Organism: Bos taurus
Source: Gene Ontology annotations
Aspect: biological process
Evidence codes: IBA biological aspect of ancestor; IEA electronic annotation

Genes annotated directly (1):
- CHRM2 (cholinergic receptor muscarinic 2): involved in, IBA

Genes annotated directly: involved in, IEA (6):
ADRA2A, ADRA2B, ADRA2C, ADRB2, NMU, TACR2

Further genes annotated to more specific terms (21):
A0AAF6ZA83, ADRA1A, ADRB3, CALHM5, CHRM3, DOCK4, DOCK5, EDN1, EDN2, F2R, GPER1, KCNMA1, MYLK, MYOCD, OXT, OXTR, PROK2, SOD1, SPX, SRF, ZDHHC21

GO term: regulation of smooth muscle contraction
Any process that modulates the frequency, rate or extent of smooth muscle contraction.
Identifier: GO:0006940
Parent terms: is a regulation of muscle contraction
Regulates: regulates smooth muscle contraction
Child terms with annotated genes: regulation of vascular associated smooth muscle contraction (5); negative regulation of smooth muscle contraction (6); positive regulation of smooth muscle contraction (13); regulation of uterine smooth muscle contraction (4); regulation of gastro-intestinal system smooth muscle contraction (1)
